stenosis of the external auditory canal
Homo sapiens, Harmonizome dataset HPO Gene-Disease Associations

An abnormal narrowing of the external auditory canal. (Human Phenotype Ontology, HP_0000402)

Link: http://compbio.charite.de/hpoweb/showterm?id=HP:0000402
Set type: phenotype
Association: gene-phenotype associations by mapping disease genes to disease phenotypes
Measurement: association by data aggregation

Genes (8):
- B3GLCT (beta 3-glucosyltransferase)
- EDN1 (endothelin 1)
- EYA1 (EYA transcriptional coactivator and phosphatase 1)
- FGFR2 (fibroblast growth factor receptor 2)
- GNAI3 (G protein subunit alpha i3)
- PORCN (porcupine O-acyltransferase)
- RPL26 (ribosomal protein L26)
- SALL4 (spalt like transcription factor 4)
